GO term: transferase activity, transferring one-carbon groups
Species: Rattus norvegicus
Database: Gene Ontology annotations
Description: Catalysis of the transfer of a one-carbon group from one compound (donor) to another (acceptor).
Identifier: GO:0016741
Parent terms: is a transferase activity
Child terms with annotated genes: methyltransferase activity (187); amidinotransferase activity (1); hydroxymethyl-, formyl- and related transferase activity (8); carboxyl- or carbamoyltransferase activity (2)
Aspect: molecular function
Evidence codes: IEA electronic annotation

Genes annotated directly (1):
- Tyms (thymidylate synthetase): enables, IEA

Further genes annotated to more specific terms (197):
Ntmt2, Prmt6, Kmt5c, Setd1b, Pemt, Bhmt, Smyd2, Trmt11, Dot1l, Thumpd3, Fam98a, Mettl13, Mrm1, Carm1, Smyd4, Ftsj3, Mettl3, Henmt1, Setdb2, Cad, Dnmt3a, Trmt2a, Eef1akmt2, Prmt9, Mtr,
Asmt, Bud23, Setd3, Fbxo11, Rnmt, Setd2, Trmt10c, Alg9, Tyw3, Kmt2a, Tpmt, Mettl9, Ash1l, Bhmt2, Mettl22, Eef1akmt4, Cmtr2, Ndufaf5, Prdm9, Setmar, Mettl18, Trmt5, Prdm8, Setbp1, Trmt44,
Nsun7, Carnmt1, Coq5, Tomt, Smyd1, LOC120093163, Tmt1a, Gart, As3mt, Setd4, Cmtr1, Trmt13, Trmt10b, Setd1a, Suv39h1, Gamt, Smyd3, Trdmt1, Fbll1, Alkbh8, Nnmt, Vcpkmt, Prmt3, Atic, Prmt1,
Gcsh, Emg1, Hemk1, Mrm2, Dnmt1, LOC120093070, Hnmt, Bcdin3d, Nsun3, Fbl, Kmt5a, Mrm3, Gnmt, Prdm6, Dimt1, Mettl14, Samtor, Kdm6b, Tfb1m, Tarbp1, Mtfmt, Pcmt1, Pcif1, Mettl6, ENSRNOG00000063631,
Mgmt, Trmt61a, Mettl15, Zcchc4, Nsd3, Mettl4, Kmt5al1, 2700097O09Rikl, Prdm2, Pnmt, Prmt7, Prdm16, Dnmt3b, Mettl23, Eef2kmt, Tp53bp1, Dph5, Sirt7, Nsun2, Ftcd, Camkmt, Trmt112, Nsd1, Lcmt1, Mettl2a,
Gatm, Comtd1, Setd7, Smyd5, Nop2, Dcph1, Nsun5, Trmt10a, Prmt1l1, Prmt5, Mettl21cl1, Hpd, Kmt2d, Mettl5, Antkmt, Hemk2, Setdb1, Nsd2, Nsun4, Tgs1, Prdm13, Tfb2m, Jarid2, Lcmt2, Ntmt1,
Etfbkmt, Prmt2, Comt, Mettl1, Kmt2b, Mettl8, Inmt, Ehmt1, Spout1, Mecom, Kmt2c, Dnmt3c, Mettl16, Tyw2, Nsun6, Shmt1, Pcmtd2, Trmt1, Thumpd2, Prmt8, Ehmt2, Ezh1, Rrp8, Otc, Ftsj1,
Kmt5b, Tmt1b, Setd5, Atpsckmt, Icmt, Mepce, Trmo, Trmt1l, Trmt9b, Wdr5, Amt, Suv39h2, Mettl21c, Eef1akmt3, Ndufaf7, Coq3, Fam98b, Setd6, Ezh2, Shmt2, Mettl21a, Eef1akmt1
